Structure: nurse cell fusome
Species: Drosophila melanogaster
Database: Alliance of Genome Resources curated wild-type expression
Description: A tube-shaped gelatinous mass that extends through each ring canal formed during the cycle of cyst cell divisions.
Identifier: FBbt:00004884
Parent terms: is a female fusome; part of nurse cell

Genes expressed here (1):
- hts (hu li tai shao): (oogenesis stage S3, immunohistochemistry) PMID:7600970
